# glucose transporter type 1 deficiency syndrome 2

Organism: Xenopus tropicalis
Source: Alliance of Genome Resources disease annotations
Evidence codes: IEA electronic annotation

A dystonia characterized by paroxysmal exercise-induced dyskinesia involving transient abnormal involuntary movements in the exercised limbs that has material basis in heterozygous mutation in the SLC2A1 gene on chromosome 1p34.

Associated genes (1):
- slc2a1 (solute carrier family 2 (facilitated glucose transporter), member 1): implicated via orthology, IEA based on SLC2A1 (Hsa)

Identifier: DOID:0090045
Synonyms: childhood-onset GLUT1 deficiency syndrome 2; dystonia 18; DYT18; GLUT1 deficiency syndrome 2; GLUT1DS2; PAROXYSMAL EXERCISE-INDUCED DYSKINESIA WITH OR WITHOUT EPILEPSY AND/OR HEMOLYTIC ANEMIA
Parent terms: is a autosomal dominant disease; is a glucose transporter type 1 deficiency syndrome; is a dystonia
